Organism: Mus musculus
Source: miEAA, miRPathDB WikiPathways mature

microRNAs (3):
- mmu-miR-744-5p
- mmu-miR-6365
- mmu-miR-7073-3p

microRNA set: Splicing factor NOVA regulated synaptic proteins
